Lysergide
Homo sapiens, DSigDB

Evidence: PubChem bioassay activity

Targets (8):
- AHR (aryl hydrocarbon receptor): AhR Potency (uM) 29.8493 uM
- DRD3 (dopamine receptor D3)
- ESR1 (estrogen receptor 1): Potency 0.9439 uM; Potency 8.4852 uM; Ratio Potency (uM) 11.5231 uM
- HTR1A (5-hydroxytryptamine receptor 1A)
- HTR2A (5-hydroxytryptamine receptor 2A)
- HTR2C (5-hydroxytryptamine receptor 2C)
- HTR6 (5-hydroxytryptamine receptor 6)
- TDP1 (tyrosyl-DNA phosphodiesterase 1): Potency 40.0938 uM
